Organism: Aspergillus nidulans FGSC A4
Source: Gene Ontology annotations
Aspect: biological process
Evidence codes: IMP mutant phenotype

Genes annotated directly (3):
- ctpA (protein ygA): acts upstream of or within, IMP PMID:4624671
- wA: acts upstream of or within, IMP PMID:4624671
- yA (laccase yA): acts upstream of or within, IMP PMID:4624671

GO term: pigment metabolic process involved in developmental pigmentation
The chemical reactions and pathways involving biological pigments e.g. melanin, occurring as part of the development of an organ or organism.
Identifier: GO:0043324
Parent terms: is a pigment metabolic process involved in pigmentation; part of developmental pigmentation
